Set: abnormal nervous system physiology
Species: Mus musculus (genes given as human orthologs)
Database: Harmonizome dataset MPO Gene-Phenotype Associations
Description: any functional anomaly of the extensive, intricate network of electochemical structures in the body that is comprised of the brain, spinal cord, nerves, ganglia and parts of the receptor organs that receive and interpret stimuli and transmit impulses to effector organs to control body functions (Mammalian Phenotype Ontology, MP_0003633)
Link: http://www.informatics.jax.org/searches/Phat.cgi?id=MP:0003633
Set type: phenotype
Association: gene-phenotype associations from phenotyping studies of knockout mice
Measurement: association by various assays depending on phenotype

Genes (1363):
EPS8, NLRP3, ANKRD17, SLC7A8, TCOF1, GABRA4, DOCK3, GRM8, SEMA4C, CHRNA10, KCNJ16, LHX6, TRIOBP, ATM, HLTF, G3BP1, BLOC1S6, SOX2, PTPN6, P2RX6, VDR, CRMP1, UTRN, PLA2G4A, PERP,
NBEA, SHANK3, POMC, CLOCK, NOG, DRD4, LYN, MBP, DAB1, TBX1, BCL10, TGFB3, TAS1R1, CADPS, POR, TRPV4, ADCY8, NTF4, CBFB, F12, SYT2, PAH, KAT6B, PMP22, RTN4,
FASLG, MMP9, SLC7A10, PURA, TAL1, EGR2, CDKN1A, RGS2, CASP3, ASS1, PARL, CYFIP2, DAGLA, SDHD, CNP, DLG2, CCDC7, CHRNE, TMOD2, MAFB, GABRA3, EGLN3, EFNA5, HRH2, TRPM8,
SPR, FFAR3, NOVA1, KCNQ2, XRCC2, LMNB1, AVIL, ATP2C1, CHRNA5, ZDHHC17, HELT, CKB, CHRNA9, DBNL, TP53BP2, EPB41L3, NPTN, USH1C, ITSN1, VCL, RAMP2, FZD2, GRIA1, RND3, PFDN5,
SOX11, HSPG2, COL18A1, CADM3, LPAR1, CEP41, NCSTN, KCNJ10, HCN4, HPCA, FGF21, GPHN, COL2A1, CD300LF, LMNA, BSN, OLIG2, GFRA2, SOD2, APC2, NLGN3, AKAP5, PRKCG, AGT, SLC24A4,
HERPUD1, KCNMB4, DNER, TRPC1, ENPP2, SLC37A4, USF2, INPP4A, UNC13A, HPRT1, KANSL1, UCP2, TRIO, AIRE, LPIN1, KLC1, IQSEC1, NAPB, GNG7, DDIT4, PYY, SLC12A6, TRIB2, SPG7, KCNJ6,
AVPR1A, SCN1B, CSTB, PAK4, CYCS, NOS1, TAAR1, NAPEPLD, COMT, ITGB8, HTR1F, CDH23, PITPNA, COL1A1, GARS1, PTGER2, XRCC6, ELFN1, CD4, TYRO3, C3AR1, MMP12, GCLM, CD44, CNTF,
TNC, LHX5, RNF128, ARC, GLI3, RTN4R, LGI4, FBXL20, ST8SIA1, OPRL1, TLR2, LAMA4, SCN2B, DNAJC5, DAO, USH1G, DLG3, VKORC1, NHLH1, GJC2, CHRNB2, ATRX, EEF1A2, FAM20C, CDKN2C,
F2R, CNTN2, GABRG2, ICAM5, PPIF, PTPRE, IL4, BACE1, TLX3, CAPRIN1, IDUA, CYBB, SSTR2, GNAQ, KCNJ9, CP, DRD2, NBEAL2, RALBP1, SYN3, CACNA1B, HEXB, ZIC2, BAG6, FKRP,
PLCL1, GRXCR1, PRKCQ, DNM1, APP, GFRA1, NOS2, APOD, PROP1, KCNA5, TNFRSF21, GNG3, TPH2, NPAS4, ITM2B, ESR2, SHANK1, COMMD3-BMI1, GAL, SLC8A2, CTNNA2, TENM4, GDNF, ATF7, GLRA3,
NOS3, HMGN1, TUBA1A, ROBO3, HPN, PANX1, REN, GAP43, GRK5, GAN, ITGA5, NFASC, CACNA2D2, ATCAY, LMO4, PRF1, GRM3, GFRA3, FZD4, ZNF24, CREB1, NETO1, MKLN1, ASCL1, SCN10A,
CDKL5, ADGRG1, FXR2, DBH, PDC, EIF2B5, HRH3, CLN3, AMPH, PHYH, CD3E, SBF2, SNPH, PINK1, PTPRQ, ASIC2, RASD1, PSEN1, PRL, LRRC7, RAPGEF3, FERD3L, FGA, HCRT, BASP1,
STX1A, EGR1, NCF1, KIT, TCF12, RASGRF1, UNG, TYROBP, FGF7, FABP7, UNC5C, SCARB2, CCL13, PRSS12, MAPK8IP2, ARHGEF9, CHRNG, SOCS7, POLB, LAMB2, CELSR3, SPTBN4, KY, SEZ6, NR4A2,
SERPINE2, PRKAB1, CNGB1, NCAN, ARHGAP1, TECTA, MPZ, KCNK2, CHRM1, PPP2R5D, SPRED1, CHRNA7, DYNC1H1, ZNF423, CDKN2D, EDARADD, MAGEL2, LAMA2, TECTB, L1CAM, POU4F2, CLN6, TGFB2, CSPG5, MYO7A,
HTR2C, LAMC1, RIMS1, PDZD7, MGAT2, DST, ARL6, HCN1, ABCD2, LATS2, GRID2, ID2, PPP1R9A, KIFAP3, KCNH3, AQP4, G6PC1, GRIN2A, RNF103, OPRM1, PHOX2B, DISC1, GABBR2, CD200, POMK,
FA2H, EIF4EBP2, CCR7, WASF2, GNAO1, CACNB4, CLSTN3, TACR1, RAD54L2, PPP1R1A, CLEC1B, PRNP, NPY, PPARD, CEND1, CACNB3, P2RX2, DSCAML1, CPEB3, SLC26A5, DOC2A, CHST3, TSC2, RAB3A, P2RX4,
MYD88, CHRNA3, CAMK2A, PPT1, FKTN, NDRG1, BBS1, SH3BP2, PTPN11, LMNB2, KCNAB1, DPP6, FEZF1, NTSR2, CNTNAP2, KRAS, CHRM5, PRX, PTPRD, KL, CLRN1, C1QA, IL1B, CLCN7, SLC17A7,
PLA2G6, FGF13, HIPK2, ALDH5A1, SCN1A, HMGN3, CD1D, MAPK9, MECP2, HLA-DOA, ARPP21, CNR1, STX1B, TDP1, B4GALNT1, SYNJ1, PRICKLE2, SLC1A2, ADCYAP1R1, RPS7, GSTM5, SH3KBP1, LGI1, NRCAM, MRGPRD,
OTOF, ROBO1, MAN2C1, TFPI, ATOH1, CACNA1H, MAN2B1, SLC8A3, KIDINS220, CISD2, SCN5A, PRKAR1B, ZDHHC8, NEDD4, TAS1R2, JAG1, IMPA1, GSX1, FBLN1, NRXN2, NCOR2, ZDHHC13, GABRB2, FOSB, AANAT,
EGR3, TGFB1, NRXN3, B3GNT2, DPYSL4, WWOX, NEUROD2, BCAN, PRICKLE1, GRIK2, SSTR1, TAMALIN, KDM6B, CALCB, SLC18A2, MOBP, NR3C1, CERS1, CCL3L3, PTAFR, ITPRIP, EN1, TG, CLN8, PAK3,
DAPK1, COL4A1, MGAT5B, SLITRK5, KIF1A, NENF, SLC5A7, NRXN1, FIG4, HOMER1, SERPINC1, PLAUR, STIM2, STK39, SGCE, CDS2, FAIM2, ELMOD1, DMRTA2, RBL1, NRDC, CDON, MFSD8, GLRA2, SLC24A2,
RPS6KA3, PEX7, LYNX1, AKAP10, CASP6, BHLHE22, SYNPO, ERC2, CHAT, ALS2, VDAC3, DHRS3, SDCCAG8, LEPR, CNTNAP1, SLC9A1, DLG4, SLC6A11, NLGN1, F11, YWHAE, MAPK10, CHST10, KCNA4, CCK,
GRIN2C, RAI1, SLC9A6, ATXN7, PLG, APBA1, GABRA2, PCDH17, NF1, ERBIN, PEX11B, DLGAP3, FEZ1, RELA, CHRM2, MT3, PTGER1, RNLS, OGG1, SLC17A8, STK25, AFM, FCGR2B, MCPH1, GRIA3,
POU4F3, BDNF, UBE3A, KCNQ4, PLXNC1, CD47, HTT, PLCB1, GRM6, NTSR1, SARM1, GABRR1, SHC1, DRD3, ACTL6B, IL34, CTSD, CCR2, CALB1, CLIP2, GRM4, NDRG4, NRGN, MAP6, SLITRK6,
NID1, APOE, SLC25A12, NPAS2, GABRD, ADH7, MAS1, PBX3, CASP12, OTOA, ANXA7, MAT2A, TNR, FFAR4, PARK7, CHRNA1, CNIH2, SLC4A10, CACNA2D3, NPY2R, S1PR1, MBOAT7, MAL, ATXN1, SYT1,
ITPKA, NPC1, PDGFRB, QKI, ITGAM, PLXNA2, EMX2, CACNA2D1, LBR, CNGA2, KCNQ5, S1PR5, GABRA5, ELAVL3, CLDN5, DNAAF4, CADPS2, PLP1, PNKD, TMC2, SYNGAP1, AGTR2, ERG, NFKB1, ERBB3,
HDAC2, HSD17B7, STAT1, CHD7, ST8SIA4, PANX2, HYOU1, SKOR2, MTMR2, HLA-DQB1, SLC10A4, ALG10, SLC17A6, SLC1A3, BCL2L1, NME5, NALCN, ADAMTS4, GRM5, EBF2, SPTBN2, CKMT1A, TMBIM6, RYR2, DRD1,
TNIK, TRPV1, SYK, CASP2, CELF4, NEU1, GRIK3, GPR37L1, GPSM1, PARP1, GDI1, TFAP2A, SEPTIN5, ARFGEF2, FZR1, CFL1, NEIL3, TMC1, RHBDF1, USP18, VGF, VSX2, CLCN3, CASP9, NRP1,
CD8A, WASF1, CAST, AFF2, HTRA2, BAX, ADCYAP1, SURF1, SLC6A5, GRID2IP, IMPA2, MAGED1, TDO2, CCKAR, TINF2, HEXA, HRK, OPRD1, KDM8, VPS54, SV2B, CDK5R1, GAD2, DVL1, CLCN2,
PPT2, PITX3, OXCT1, KCNN3, KCNK5, SCN8A, ADGRL1, CACNA1C, PTPN4, ATP8A2, EPS8L2, DGKB, SCT, KCNK9, DFFA, ASTN1, KIF2A, GRIN2B, TFAM, S1PR2, MYO1C, FZD3, STIP1, HMX3, GJC1,
PASK, LMTK1, JAM3, NOVA2, ESPN, GRIK1, AVP, MAPK8IP1, TP53, MAG, SLC6A3, DGCR8, LTN1, NEFM, FOLH1, PROKR2, TPP1, F3, FLI1, MADD, NDUFS4, ARHGEF6, LRP8, NEUROG2, HAX1,
ENTPD1, WNK1, C1GALT1, BRAF, TNFRSF1A, TBX21, ALKBH1, AGRN, PAFAH1B1, DMTF1, DBX1, CPE, MYO6, ACHE, CYP19A1, CACNG4, PAX3, POU3F1, SLC22A3, TRPM1, PER1, SST, SNCA, MDK, CHRM4,
DAGLB, NPPC, CACNG8, NRP2, OTC, PTEN, PLCB4, GRM1, CACNA1E, PLXNB2, DNAJC6, PLPPR4, DCX, CACNA1D, GNAI1, TET1, EHMT1, KCNIP3, WWC1, EFNA3, PLEC, UNC5D, VLDLR, ANK3, GLRA1,
PAX8, PKD2L1, CPLX2, GABBR1, NHLRC1, MAP3K12, FAF1, NR4A3, VCP, CAMK4, PITX2, ADGRG6, PCP4, ADRA1D, TAL2, PTPN9, DHCR7, SIM1, BCKDK, SNTA1, CXCR4, MIR206, FOXC2, PPM1G, HSF2,
TRPA1, DGKD, TRIM2, STRC, THRB, PDGFRA, PARP10, BTBD9, MMP2, RAVER1, TEK, FOXC1, DUSP1, XRCC5, TRPM3, CD19, CCM2, GRIK4, CC2D1A, IFNGR1, PTPRC, TNFRSF19, ADGRA2, IGF1, NDN,
FLRT2, DSCAM, HMGN5, TMSB4X, PCMT1, GNB1, PREP, ADAM22, KIF14, AP3B1, CAMK2B, GAD1, NKX6-2, STON2, CDKN2A, PRLH, MET, ATP1A3, SCUBE1, FAS, KIF26A, FMR1, GNB1L, KCNQ3, FZD9,
ACP2, PTPRO, FERMT3, IL1R1, NR2E1, GNRH1, KCNAB2, ZNF385A, CANX, SYN1, NDE1, EFHC1, PTS, SYDE1, RPS6KA5, CLCF1, COL13A1, SLC1A6, LIMK1, CHST14, CTSC, TLR3, CTNND2, CACNG2, KCNMA1,
MAOB, SLITRK1, LYPD1, FGFR1, TRIM3, STIM1, XRCC4, CDK5RAP2, SLC2A1, SHANK2, CDKN1C, TRPC2, LINGO1, FBXO11, NFE2L2, VAV3, BBC3, CD28, CHRM3, UGT8, RORA, HDAC8, CACNA1A, CNBP, PRKN,
PTPRF, OTX1, CHRNB4, SPAST, KIF1B, MYH10, KCNJ11, SP4, SIX1, ADD2, PICK1, KCNA2, FTH1, HSPA5, SLC6A1, SLC2A3, PCLO, MC2R, AP3M2, PTPRZ1, NOX4, MIR128-2, MAD2L2, H2BC11, NRG1,
C3, PLAT, FGF14, JUN, MAP1B, TEF, GRIP1, FGF2, SCG5, IFT38, FGFR2, MYO5A, UBE2K, GJC3, FBXO45, LUZP1, GPX3, ICMT, F2RL1, TAS1R3, FGF22, LRRTM4, ZNF365, ALDH3A2, HDAC4,
ELAVL4, HMX2, KLK8, MIR96, POU1F1, ULK4, CDH8, RLN3, CD247, KCNA1, ABCB1, SH2D3C, COQ9, E2F5, SNAP25, SLC13A1, GRIA2, INSM1, MECOM, AP3D1, ADRA2A, GRIA4, UNC13B, CALY, CNTNAP4,
HSPA1B, SORCS3, CPEB1, MAOA, EPHA4, SH3TC2, MMP3, PRKACB, GPR37, MIR34A, DDIT3, GFAP, ADGRV1, NODAL, TRPC3, GRIN1, DCR, RAB3GAP1, IL1RAPL1, HTR4, ALPL, ATOX1, PPARGC1A, BRD2, SEMA3F,
APAF1, TUBB2B, SMN1, ASIC1, ESR1, KIF17, APH1A, MUSK, FOXO6, REL, SLC29A1, TERT, MAPT, GLRX3, MSI1, SLC4A3, PLD1, SRR, PDGFB, GTF2IRD1, UNC5A, EDN1, GABRQ, GALC, SCN2A,
DRD5, SMARCA1, LGALS3, MAVS, AIFM1, GSK3B, LRSAM1, FYN, TOP2B, SLC6A4, CX3CR1, KCNC2, HMOX2, RIN1, FFAR1, HCN3, FBXW7, MKS1, ARSA, ADORA1, ATAD1, HCN2, PSPN, ENTPD2, NF2,
CUX2, GABRA1, ADGRL3, ARF4, STMN1, SYN2, ITGAV, LARGE1, SCYL1, MCHR1, ATP1A2, SLC32A1, ADCY1, KCNK18, AMBRA1, SYTL4, HIF1A, VAC14, GSN, PEX5L, P2RX3, ADORA2A, PROC, OLFM1, ASIC3,
PTN, MDGA1, KDM2B, NTRK1, RUNX1, CXCR2, CD40, TRPC5, CELF6, HYDIN, SUCO, DGKE, PRKCD, IL18, HTR1A, LRRK2, RARB, SZT2, AFG3L2, NRN1, DPH3, PDE8A, RELN, ARX, STAM,
PNPLA6, LLGL1, LIG4, OLIG3, MCOLN3, SPP1, GIT1, KCNK3, MAGOH, TIMP2, DOC2B, MAPK8IP3, STXBP5, RETREG3, BAIAP2, YBX1, THY1, SETMAR, TP73, CALB2, CACNA1G, SUFU, ERBB4, SLC23A2, SLC18A1,
F2, MUTYH, CCR10, NR2F6, USF1, PRLR, ABCD1, KSR1, PTPRS, NELL2, TTPA, ARNT2, ATRN, SLC6A9, FGF8, OXT, CBLN1, OTP, SCN11A, CHRNB1, PROS1, OPHN1, PSAP, SV2A, CNTN5,
MBD1, GABRB3, SUMF1, DAXX, CREM, PFN2, USP14, ATP7A, PDYN, KIF27, UCHL1, NGFR, PAX6, LITAF, PTGS2, TH, ETV1, VDAC1, PRKAA2, PIRT, C1GALT1C1, CPLX1, AKT3, FOXG1, DACT1,
LEP, ADRA1B, S1PR4, CTNNB1, RGPD1, ATP2B2, RUNX3, KCTD10, CHN1, ADARB1, IL6, MAPK7, HAPLN2, TOR1A, AKT1, MAPK3, CHRNA4, PPP1R9B, NOTCH3, BHLHE40, SLC18A3, EFNB3, CAMKK2, NUP155, B3GAT1,
CIB2, SOX1, GJB1, CIT, GPX1, CD40LG, KIF20B, MED1, KAT14, FOXP2, TRPM7, CAV1, CD36, SLC17A5, GRM7, HOXA1, GRN, CX3CL1, SCN9A, ASPA, VAMP2, HLA-A, FUT9, ITPR1, GRIN3A,
CD81, SYT5, OTOS, RYR3, FGD4, ITGA6, SLC5A3, CST3, GNPAT, UNC13C, ABCC4, KALRN, UBE4B, HCRTR2, VEGFA, BIRC6, TLR4, CCDC88A, MIB2, AP3B2, VWF, RGS14, GRIK5, MFN2, NEUROD1,
ORAI1, ZBTB18, IL6ST, RAG1, DPYSL5, DDO, PER3, GJD2, SYNGR1, SLC12A5, DNAAF2, GPR17, NTRK2, CDKN1B, HTR7, ITGA7, HOMER2, GDPD5, KCND2, GBX1, NRTN, SNCG, IFNB1, SMARCC2, PIP5K1C,
SLC6A2, PLOD3, GRM2, RB1, TICAM1, CHRD, MPI, CD86, GAL3ST1, STOML3, CHRNA2, IL10, CALHM1, PDLIM5, CCKBR, EIF2AK4, KCNN2, CA7, SEMA3E, IGF2BP1, CXCL10, RNF7, GJB6, DYNC1LI1, HCRTR1,
AVPR1B, SRGAP3, TNFRSF1B, OVOL2, EPM2A, CCR5, MSX2, TULP3, RBL2, DDC, STXBP1, CREBBP, RET
